# carboxypeptidase activity

Organism: Escherichia coli K-12
Source: Gene Ontology annotations
Aspect: molecular function
Evidence codes: IBA biological aspect of ancestor; IDA direct assay; IEA electronic annotation; IMP mutant phenotype

Catalysis of the hydrolysis of a single C-terminal amino acid residue from a polypeptide chain.

Genes annotated directly (9):
- ampH (peptidoglycan DD-carboxypeptidase/peptidoglycan DD-endopeptidase): enables, IDA PMID:22001512
- dacA (D-alanyl-D-alanine carboxypeptidase DacA): enables, IDA PMID:14750804; IMP PMID:368033; IDA PMID:7002918; IEA
- dacB (peptidoglycan DD-endopeptidase DacB): enables, IMP PMID:331322
- dacC (D-alanyl-D-alanine carboxypeptidase DacC): enables, IDA PMID:6363404; IDA PMID:7002918; IEA
- dacD (D-alanyl-D-alanine carboxypeptidase DacD): enables, IDA PMID:22978571; IDA PMID:27329754; IMP PMID:8955390; IEA
- dcp (peptidyl-dipeptidase Dcp): enables, IDA PMID:8226676; IBA
- dpaA (peptidoglycan meso-diaminopimelic acid protein amidase A): enables, IDA PMID:33947763; IBA; IEA
- ldcA (murein tetrapeptide carboxypeptidase): enables, IDA PMID:1729236
- ldtD (L,D-transpeptidase LdtD): enables, IDA PMID:18456808; IDA PMID:27767957; IEA

Further genes annotated to more specific terms (13):
- pbpG (peptidoglycan DD-endopeptidase PbpG)
- ldtB (L,D-transpeptidase LdtB)
- ldtE (L,D-transpeptidase LdtE)
- ldtC (L,D-transpeptidase LdtC)
- mrdA (peptidoglycan DD-transpeptidase MrdA)
- mrcA (peptidoglycan glycosyltransferase/peptidoglycan DD-transpeptidase MrcA)
- ldtA (L,D-transpeptidase LdtA)
- yfeW (penicillin binding protein 4B)
- mepS (peptidoglycan endopeptidase/peptidoglycan L,D-carboxypeptidase)
- ftsI (peptidoglycan DD-transpeptidase FtsI)
- PBP1Balpha
- mpaA (murein tripeptide amidase A)
- ddpX (D-alanyl-D-alanine dipeptidase)

Identifier: GO:0004180
Parent terms: is a exopeptidase activity
Child terms with annotated genes: metallocarboxypeptidase activity (2); serine-type carboxypeptidase activity (15); cysteine-type carboxypeptidase activity (1); muramoyltetrapeptide carboxypeptidase activity (2)
